# Gap junction proteins (GJ)

Organism: Homo sapiens
Source: HGNC gene groups

Connexins, or gap junction proteins, are a family of structurally related transmembrane proteins that assemble to form vertebrate gap junctions (an entirely different family of proteins, the innexins, form gap junctions in invertebrates). Each gap junction is composed of two hemichannels, or connexons, which are themselves each constructed out of six connexin molecules. Gap junctions are essential for many physiological processes, such as the coordinated depolarization of cardiac muscle, proper embryonic development, and the conducted response in microvasculature. For this reason, mutations in connexin-encoding genes can lead to functional and developmental abnormalities. References: PMID:24631534.

Members (22):
GJA1, GJA10, GJA3, GJA4, GJA5, GJA6P, GJA8, GJA9, GJB1, GJB2, GJB3, GJB4, GJB5, GJB6, GJB7, GJC1, GJC2, GJC3, GJD2, GJD3, GJD4, GJE1

Identifier: HGNC group 314
Parent terms: subgroup of Ion channels by channel type; subgroup of Tetraspan junctional complex superfamily
